Cephalophorus niger: curated Gene Ontology annotations
Source: UniProt-GOA
Evidence codes: ISS sequence or structural similarity

mitochondrial inner membrane (cellular component, GO:0005743)
- MT-CYB (Cytochrome b): located in, ISS
